PD-169316
Homo sapiens, DGIdb

Targets (12):
- CBX1 (chromobox 1): DTC
- CYP3A4 (cytochrome P450 family 3 subfamily A member 4): DTC
- EHMT2 (euchromatic histone lysine methyltransferase 2): DTC
- GMNN (geminin DNA replication inhibitor): DTC
- KCNH2 (potassium voltage-gated channel subfamily H member 2): DTC
- MAPK1 (mitogen-activated protein kinase 1): DTC
- MAPT (microtubule associated protein tau): DTC
- MPHOSPH8 (M-phase phosphoprotein 8): DTC
- NFE2L2 (NFE2 like bZIP transcription factor 2): DTC
- NPSR1 (neuropeptide S receptor 1): DTC
- RIPK2 (receptor interacting serine/threonine kinase 2): DTC
- THPO (thrombopoietin): DTC
